Organism: Homo sapiens
Source: ChEA3 tissue library, fibroblast
Content: genes co-expressed with the factor in samples of this tissue

Co-expressed genes (300):
DQX1, RP11-566K19.11, ZP4, RAD23BP3, HOXD8, IGHV1OR15-6, SLCO1B3, LRRC15, DNER, ARB2BP, TAFA5, BNC1, PPIF, FGF2, AC073135.3, ATP13A3, MRPL49P2, SERPINB4, CX3CR1, FOXD1, ANLN, NCR3, OSM, IPO5, IPO7,
SALL4P6, PKMP3, NLRP9, G0S2, ITGAM, UBE3C, DDN, IGLV9-49, KCNQ5, ADAMTSL1, CGB3, IL17F, TLR9, DDX53, OR7E22P, ERLIN1, VIM, UBL3, HOXD4, HAS2, RPL31P57, ERCC6L, RAB44, ISLR, SACS,
RP11-113K21.3, SLC43A3, TCF19, RACGAP1, HSPA8, SPANXN4, MCMBP, CAB39, GAST, RP11-294L11.1, HCLS1, TOP2A, CRIP1, FOXG1, FRMD3, BMAL2, METRNL, CEP55, MAP3K3, CHIAP1, OR5B1P, AHCTF1, GEMIN5, CH507-9B2.1, ALX1,
OR5S1P, MMP3, CCDC116, RP11-472B18.1, ICMT, NRN1, KPNB1, EFCAB8, SETD7, TENM2, CRISP3, NUTM2B, UHMK1, RP11-366M4.14, IL31RA, PICALM, HOXD3, ODF4, RP11-350J20.9, PURB, SGK2, GCNT2P1, ZKSCAN8P2, FRG2FP, PRKD3,
DHX9, DRC11L, IRX1, RAD23B, PRKDC, DDX21, ODC1, WDR82, SPATA31F1, RP11-812E19.14, BRIP1, AC000095.9, RRM1, EN1, AP000705.6, ZNF367, RP11-564D11.3, BTG4, SPAG9, AC009336.19, TFRC, AGPS, DPY19L1, TRDV3, H4C10P,
HMMR, KLHL15, CDK5R1, ADCY7, EMP1, FUCA1P1, XPO1, MET, MTPN, NLRP3, STT3B, FGFRL1, SLC7A1, RTN4RL1, TSGA10IP, ZDHHC20, BICD1P1, TFDP1, IRX2, NR1D2, HSFX1, YWHAH, RP11-295D4.7, CORO1C, RP11-1079J22.1,
BZW1P2, JOSD1, ST8SIA2, HEATR1, LRRC59, NDC1, ETF1, INSYN2B, SAMD1, PDS5A, CENPI, KCTD4, ALLC, EMILIN2, NUTM2D, TSSK5P, CTSZ, STAG1, MAPK1, ARHGAP35, EHBP1L1, BMPER, KIF5B, DNAH12, VN1R110P,
NUP155, LGR4, NELFB, SRGAP2D, SMCHD1, TMPO, NECTIN3, NCAPD2, COX6CP14, UAP1, ANKRD13A, HMOX1, NUP153, BLTP2, UBTF, RAB35, F13B, NOTCH2, GNA11, OTOP2, RPS6KA4, OR55B1P, NCAPD3, NRIP1, TOPBP1,
POLQ, UBA2, RBL1, RCN3, SERPIND1, PCDHB3, CSE1L, HOXC5, NUP50, POFUT1, ABCE1, RP11-692E14.1, HASPIN, HNRNPK, H2BC1, RB1, IRX3, CCDC154, CDCA2, UGGT1, ARHGAP11A, SERPINF2, MCM10, TASOR2, SPZ1,
DRC1, LRRC3C, FAF1, DEK, CTNNAL1, RP11-58A17.3, DVL1, MAPKAP1, USP12, MSH4, TRIP12, SH3BP5L, C20orf202, IGFBP3, DHFR, OGFRL1, FAM20B, C11orf87, KIF11, UTP20, TBC1D3P6, HIRA, NCAPG, GRM2, RXRA,
EPOP, CLTC, NKX2-6, NSD2, TPM4, TRAM2, DOCK2, RNASEH2CP1, TXNDC5, SHCBP1, HNRNPL, TGFBI, JDP2, RNF182, SUZ12, HSPA13, HSPB7, NFIX, NETO1, MYBL1, FSTL1, USP1, LMNB2, RHOBTB2, KRTAP4-9,
SACK1D, BRCA2, CHRNA9, PPP4R2, RP11-420L9.2, SBSN, DCK, METTL21C, PTX4, EIF4G1, PABPC4, FIGNL1, YAP1, CLMP, DHDH, SERTAD2, KCNS1, WDR38, KRT8P11, E2F1, MSR1, GSPT1, ZIC4, FBXO45, GSTCD

Transcription factor: TLX2 (T cell leukemia homeobox 2)
